Disease: cataract 33
Species: Homo sapiens
Database: Rat Genome Database disease ontology annotations
Description: A cataract that has material basis in homozygous mutation in the beaded filament structural protein-1 gene (BFSP1) on chromosome 20p12.
Identifier: DOID:0110264
Synonyms: BFSP1-RELATED CONDITION; CATARACT 33, MULTIPLE TYPES; cortical cataract 33; CTRCT33
Parent terms: is a autosomal dominant disease; is a autosomal recessive disease; is a cataract
Evidence codes: EXP inferred from experiment; IAGP association of genotype and phenotype; ISO sequence orthology

Genes annotated directly (2):
- BFSP1 (beaded filament structural protein 1): EXP from CTD; IAGP from ClinVar; IAGP from OMIM; 4 more
- ESR1 (estrogen receptor 1): ISO PMID:12082175
